Organism: Homo sapiens
Source: Harmonizome dataset CTD Gene-Disease Associations
Set type: disease
Association: gene-disease associations by manual literature curation
Measurement: association by literature curation

Genes (2755):
PDK2, ADCY5, HSPD1, YWHAH, ITGB1, EPG5, IL1A, IL1B, MAPK3, MAPK1, AQP2, TNF, EDN1, DMD, OLR1, GRK2, MAPK14, MAPK11, EPO, PARP1, CBR1, TXN, LPL, RHOJ, HSPE1,
MAP3K5, TP53, SGCD, SGCB, ADCYAP1, PTGS2, AVP, PRKAA2, NDUFV2, TMEM70, ATF3, AVPR2, CAT, PPP1R1A, MYBPC3, TNNT2, HGF, TNNI3, SCO2, PPARD, NPPB, LDHA, NDUFS2, POMC, TRIM63,
THPO, AGT, PRKCE, IL6, IL4, TLR2, FAS, MYOT, CS, FASLG, ADORA2A, MT-CO1, BDKRB2, CYP2C9, STAT3, CASP3, BAX, BCL2, TGFB1, SOD2, FOS, NOS2, AKT1, VEGFA, JUN,
IFNG, SOD1, CCL2, RELA, HMOX1, EGR1, NOS3, BCL2L1, CASP9, IL10, ABCB1, NFKBIA, CYP3A4, NFKB1, MYC, CDKN1A, CXCL8, NR3C1, CASP8, REN, VCAM1, HIF1A, MPO, ICAM1, MAPK8,
CYP1A2, MMP2, CYP1A1, PPARG, CYCS, IL2, FN1, CASP7, COL1A1, CCND1, DDIT3, ALB, ABCG2, NPPA, HSPB1, SERPINE1, LEP, MMP9, GPX1, NFE2L2, DUSP1, IGF1, GFAP, TH, CREB1,
SPP1, APP, EGFR, MAPK9, G6PD, BDNF, TIMP1, NGF, GCLC, GSK3B, GSR, HSPA5, CEBPB, CYP2E1, ADRB2, TNFSF10, ABCC1, ATP2A2, ACTA2, MMP1, CCN2, PPARA, INS, PRKCD, BIRC5,
GSTP1, CD14, BAD, PCNA, CYP1B1, CDK1, VIM, ABCC2, IL12B, SP1, JUNB, GAPDH, CCNB1, CDK2, NQO1, CSF2, MYH7, CALR, CTNNB1, CAV1, IL18, BIRC3, GCLM, GJA1, NR1I2,
F3, HRAS, TFRC, MCL1, CDKN1B, SLC2A1, BID, XIAP, PPARGC1A, ALDH1A1, NOS1, BNIP3, RGS2, CREM, CLU, PRKCA, SNCA, TNFRSF10B, GSTM1, ODC1, TF, COL3A1, CCL5, CASP6, UCP2,
APOE, CDH1, BAK1, STAT1, MAOA, FOSL1, XDH, LHB, CYBA, ADRB1, COL1A2, CYBB, SRC, CXCL1, MAP2K1, BCL2L11, EGF, HSPA8, PRL, RRM2, CCND3, H2AX, RB1, ABCC3, TLR4,
PKM, CTSD, SQSTM1, FGF2, AIFM1, NUPR1, CP, CASP1, FOXO1, IL12A, CCNA2, MAP2K2, STAR, CHEK1, CRH, MDM2, CD36, CEBPA, CPT1A, PLAT, IL5, GADD45A, HSPA1A, CHEK2, TIMP2,
MMP3, TGFB2, CXCL10, EIF4EBP1, UGT1A1, SREBF1, ATP1A1, IKBKB, PCK1, CCL3, MKI67, TRIB3, BTG2, TOP2A, TAC1, MT2A, CASP2, GATA4, HSPA9, CD44, CDKN2C, DDIT4, TGFBR2, ACHE, UBC,
CXCL2, RPS6KB1, TNFRSF1A, CALCA, PRKCB, ESR1, HSP90AA1, SELE, BCAT1, NCF1, KCNH2, SLC22A5, BBC3, HERPUD1, ADM, ARNT, MMP13, BMP4, UCP1, PLAU, CHUK, ABCC4, IGFBP1, ASNS, CDK4,
ID2, GSTA1, ATM, IGFBP3, NES, KDR, POR, COMT, ACE, FABP4, NPY, MAP2K6, SLC40A1, FGF1, PLA2G4A, RUNX2, PTGS1, HSP90B1, ACO2, TNFRSF11B, CRP, SLC11A2, CASP12, ID3, ASS1,
CTSL, DRD2, TXNRD1, HSF1, CYP2D6, F2, JAK2, ARC, ERBB2, GSTA4, FASN, GDF15, HMGCS1, MGMT, NR4A1, CKB, ATF4, RAF1, CFLAR, S100A9, UGT1A6, MYH6, IRS1, KRT8, SIRT1,
MGST1, CCNE1, LDLR, EDNRB, GSTM2, HSPA1B, SCD, TNFSF11, PDK1, MAP1LC3B, NDRG1, MBP, HMGCR, APAF1, GPX2, CRYAB, SGK1, SLC2A3, TP53I3, PTK2, THBS1, CASP4, PPP2CA, APEX1, HMGCS2,
FOSB, XBP1, CCND2, MAP2K3, E2F1, SOD3, SULT1A1, PON1, PTEN, EPOR, ACACA, CTSB, FOXO3, MT1A, RAD50, ATP7A, PDK4, EGR2, SLC3A2, GPT, IER3, AHR, DNMT1, ANGPTL4, LIF,
MTOR, GAD1, ABCA1, IGFBP4, ANXA1, IGF1R, FOSL2, CDC6, ALDOA, AFP, CYP3A5, LDHB, GSTT1, CKM, HSPH1, SLC30A1, SERPINH1, CAPN1, CD40, NOX1, ALDH2, SOCS3, NCF2, S100B, LBP,
CDH2, CX3CL1, MT3, CDKN2A, CNR1, INSR, GNAI2, SMAD3, CFTR, TYMS, AQP3, GNAS, PDIA3, TPI1, ADRA1B, NFKB2, TGFA, LCN2, ALAD, MAPT, GSTM3, FTH1, STIP1, RELB, FDFT1,
PRDX1, ACTB, MAP2, PLA2G2A, SPHK1, HDAC1, G6PC1, CREBBP, SLC1A2, AKT2, CAPN2, G0S2, ADIPOR2, RPS6, ATF2, PPP1R15A, HBEGF, NR1I3, ADIPOQ, FSHB, CITED2, ITPR1, SDC2, P4HA1, MSMO1,
CYP2B6, SESN2, TNFAIP3, GLUL, POU5F1, SLC22A1, EEF1A1, ERN1, SRM, PPP3CA, UCHL1, AR, NREP, DNAJB1, INHBA, RARA, ENO1, MKNK2, TAGLN, FLT1, SLC16A1, COL18A1, ANXA5, FKBP5, LEPR,
APOB, GADD45B, GEM, TNFSF9, BIRC2, SLC7A11, TNFRSF10A, ID1, ABCC6, RND1, CCN1, GADD45G, IGFBP5, TJP1, LOX, GSTA2, HOMER1, NBN, RAMP2, TP73, PRNP, CCNB2, PECAM1, PLCB1, NTRK2,
HNF4A, FYN, JUND, BTG1, KLF4, XRCC5, ADRB3, GPX3, CXCL12, ATF6, ABCC5, SLC22A2, DRD1, GPNMB, CDC25A, SLC20A1, PDGFB, NOX4, DNAJB9, CD86, DKK1, GDNF, RYR2, REL, UBE2C,
IL17A, IRS2, COL4A1, PLSCR1, TUBA4A, S100A8, STMN1, PHGDH, AGTR1, MAP1B, CXCR4, ACKR3, TRAF2, SYP, PHLDA1, CDKN1C, ECH1, MT1G, ARRB2, TAP1, SLC27A2, PSAT1, MMP14, RAC1, PROCR,
AOC1, LMCD1, GAP43, SLC29A1, ALAS1, TK1, CCNE2, PGD, TYMP, POLA1, FABP1, CCNG1, SFN, ADA, KEAP1, RGS4, PMAIP1, PHB1, MALAT1, SQLE, SLC2A2, NEFM, PLK1, UNG, PRDX2,
SFTPB, POSTN, S100P, TXNIP, GPAM, GAST, NR0B2, EPHX1, ENC1, BMAL1, CDK5, NME1, ITGA2, SMAD2, BNIP3L, LAMB1, NFKBIB, KLF5, MMP7, COL2A1, IL2RA, ME1, HNRNPA2B1, CEBPD, TAT,
MT1X, TNFRSF1B, S100A11, RASD1, SLCO2A1, TP53INP1, PLCG1, ALDOC, CYP11A1, ARG1, MAFF, KLHL24, ABCG1, HSPA2, GOT2, PRDX6, FKBP1B, CYP2C19, PENK, TIMP3, HPGD, BCL2L2, IVNS1ABP, ACO1, FHL1,
DIO2, NFIL3, HSP90AB1, GOT1, IER5, ANGPT2, VCAN, RHOA, EPHX2, TYR, PER2, KRAS, BACH1, IDI1, CAMK2A, VDAC1, GCH1, OXT, PRLR, RGS16, BAG3, CD38, PRKAA1, LTF, DUSP6,
CCNA1, MTHFD2, CYP2C8, TGM2, C5, PLD1, PER1, OAT, SLC6A3, DNAJA1, ABCB4, KPNA2, GSTA3, EIF5, SERPINB2, VLDLR, SRXN1, SP3, ANXA3, TNC, CCNG2, DFFA, KLF6, RARB, SPARC,
MIF, ANGPT1, FMO5, CYP7A1, IGFBP2, DIABLO, NEFL, ELK1, INSIG1, IL1RN, SLC2A4, ASAH1, SELP, SPSB1, PDIA4, MAP2K4, ETFB, BECN1, HMGB2, GCG, VDR, APOA1, AXL, NOL3, TSC22D3,
DBN1, STC2, BCL3, TFPI, OCLN, ERP29, FTL, IFRD1, NR1H3, CDC25C, NRP1, MAOB, RAD51, CA2, MCM2, NAMPT, ACACB, ECHS1, RNASE4, DPYD, PLAUR, BUB3, PHLDA2, BCL2A1, HSD11B2,
BDH1, WSB1, AURKA, EIF2AK3, THBD, PPIA, AGTR2, GPX4, KRT18, RAMP1, PIGA, TGFBR1, CLDN1, PGK1, KNG1, CLPX, RHOB, HADH, USP18, TDO2, PRKCI, BGLAP, MCM4, C3, PMP22,
CSF1, SCARB1, PDCD4, SLC22A3, TNFRSF11A, GH1, PTX3, SLC6A2, SLC2A5, DCN, JAK1, IGFBP7, CTH, ABCB11, ETS1, NT5E, TPM1, MCM7, CD40LG, RPSA, CDK5R1, GRB10, NQO2, SULT2A1, ITGAM,
IGF2, GLS, EI24, CAMK2D, ACSL5, PIR, KIF23, ISG15, ACOX1, UGT1A9, DDC, PCSK9, GUCY1B1, CPS1, SNAI1, BMP7, PON2, SULT1C2, NFE2L1, SESN1, CD74, FCGR2B, KLF9, SDF2L1, SMAD1,
TFDP1, EDNRA, BRCA1, IREB2, CES2, CTSS, CFL1, HDC, NCOA3, CYP27B1, PIK3R1, CDK6, S100A4, EFNA1, SCG2, AK3, ASL, LGALS8, BMP1, ST13, CD4, ALPL, CCL20, PDGFRB, TSHB,
FBP1, FBXO32, ANXA4, GSN, HSD11B1, FANCI, MAPKAPK2, NASP, GPER1, DHRS2, S100A10, PRKCZ, NTS, ADCY9, ERCC1, SELENOP, SMTN, HBB, PCK2, SLC8A1, TFPI2, HSPA4, OGG1, GSK3A, NDUFS1,
CDK7, CASP10, POU2F1, ALOX5, AMFR, AKR1B1, UROD, NDUFS8, PNP, SLC22A4, DCT, CDCA7, HSD17B2, ALAS2, MXD1, NR2F2, NUCLEOLIN, FGA, LGALS1, CD55, CBS, MET, CDC20, NFATC4, UBB,
KAT2B, IFNA1, BNIP1, MAPK10, AK4, THY1, ARRDC3, IL11, ABL1, EP300, PLOD2, CHI3L1, SRGN, HAVCR1, PPP1R1B, CCL11, PPP1R2, NR1D1, HPCA, ATF5, COX4I1, DPYSL2, BSG, TERT, TSC22D1,
FMO1, MYLK, SAT1, SHC1, CEACAM1, F2R, HMGB1, NRG1, HMBS, ENTPD5, RBP1, P4HB, SFTPC, GJB1, DNMT3A, AQP1, ECI1, NETO2, BUB1, GUSB, PAX8, SLC22A8, PHYH, EIF4A1, EGR3,
BLVRB, LPIN1, PDYN, NPHS1, FEN1, AQP4, RRM2B, RAB31, DUSP4, DNAJB4, BMP2, DPP4, RET, RORA, SLC9A1, TGIF1, CDH11, CALD1, FMO2, DHFR, CHGA, KRT19, BUB1B, IRF1, ADRA1D,
TNFAIP6, CDKN2B, MITF, MGLL, E2F8, RBL2, FUBP1, KCNA5, CD151, DHCR24, PGR, MTUS1, FDXR, IL13, CYP17A1, PRC1, CDKN3, PLAA, RRAS, KDM3A, PPM1B, CTSK, CDC25B, UGT1A3, SELL,
RGN, IRAK1, TMEM97, P2RX4, NANOG, DPYSL3, DAXX, CYC1, CHAC1, ITGB5, MT1E, SHH, PDE4B, XRCC6, STX3, TUBB3, HPCAL1, BHLHE40, ELOVL6, ERCC2, BAG1, UBE2I, PTPRF, CSK, MORF4L2,
DES, GAL, WEE1, GRIN1, GABRA1, HFE, HNRNPA1, GART, TCF7L2, CCS, PLTP, SMOX, HMGA2, CFB, LMNB1, TFAM, KDM4B, EMP1, FADS1, SLC1A1, SDS, RHOU, FSCN1, SFXN1, SYK,
XRCC1, RXRG, SOX9, SLC39A14, DUSP10, MVP, IL3, ANXA2, MEF2A, E2F3, HSPB6, ATP5F1C, SP7, UGDH, MME, MFN2, PDIA6, UCP3, LIPE, PTHLH, HAMP, ACAA2, TMPO, ADRA1A, CPT1B,
ERBB3, DNMT3B, ACADM, GSS, GCNT2, LY96, ERBB4, SERPINE2, S1PR1, ZFP36, EEF2, A2M, DUSP5, RAD54B, MYBBP1A, DRAM1, SMPD1, EIF1, HMOX2, SMAD4, PML, MYBL2, PARK7, GSTK1, LILRB3,
CKS2, GPI, E2F5, ARHGAP5, XPA, RFC5, AGR2, HIGD1A, HRK, CAD, COL4A2, ITGB2, HPRT1, CALM1, INHBE, TRIM2, EMP3, CACNA1C, RBPMS, GSTO1, GRN, NUSAP1, KLF10, ESR2, USP36,
RAB21, AARS1, NR4A2, TFR2, TRIB1, MARCKS, CDC42, BOK, SHMT1, GPAT3, HNRNPH1, EIF4G1, NME2, RETSAT, SLC25A10, STAT2, PPP1R3C, EGLN3, FGF21, MSH2, DECR1, TUFM, LYPLAL1, ALDH3A1, HSD17B4,
SLC5A5, LAMC1, VTN, LAMC2, ATP5F1B, ATP1B1, FABP3, MCM5, PTGES, CD34, TSHZ1, PSD3, NAB1, UCK2, BMI1, PRKACA, ANG, CCT2, GFRA1, ATP6V1A, CRYZ, FABP5, PIK3CA, OPRM1, MT1M,
SDC1, GALM, LYPLA1, HINT1, MYOF, PNPLA8, ATG7, APOC3, KIF20A, ZNF552, RACK1, PAFAH1B1, DNAJB6, RPS6KA1, ASPH, CSRP2, NKAIN1, CYP19A1, ATP5F1A, CYP4A11, FOLR1, NRF1, EDN2, XAF1, PDE4A,
HNRNPH3, LGALS3, GHR, GCK, CTSH, GLO1, OGT, KRT1, FOXM1, KLF2, ZFAND2A, AOX1, TANK, MYL2, H1-10, SLC12A3, BST2, MAD2L1, DBI, FGF7, ACAT2, PLK4, ADK, RXRA, TTR,
GSTA5, CYP24A1, FADS2, ARHGAP24, GLRX, CCNF, ERRFI1, TFF1, UGT1A7, NEFH, ENPP2, ORM2, UBE2D2, LAMP2, CYLD, RBBP4, RRM1, PRKDC, TKT, CBR3, PROC, AKR7A3, TUBB, P2RX7, AHCY,
NINJ1, FBLIM1, CPT2, PSEN1, PFKFB4, MYL9, EIF2A, DTYMK, CCR5, ROCK1, CLK1, WARS1, TRAF1, ACTG2, WIPI1, KIF2C, LIPC, RNASEH2A, MAP4, GRINA, GULP1, ATP5F1D, ARRB1, TCF3, SLC22A9,
PSIP1, GFRA2, RAD17, SMAD7, SLC19A1, PEBP1, SULF2, CRABP2, LSS, UGT1A8, CD83, MAP3K1, ATP5PD, MMD, NME4, SLC10A1, IQGAP2, GBP1, CPE, TSC2, ADH4, BDKRB1, HK2, NTF3, ADAMTS1,
TOP1, FDPS, PCSK2, PLEKHA5, ALDH1B1, PSAP, ACADL, CD69, SLC39A8, PPP1R18, BACE1, INSIG2, C1QA, TMEM243, FANCG, PRIM2, CBX5, ATP5PO, RIOK3, CCPG1, TRAP1, RBBP8, MYO5A, EIF2S1, VEGFC,
EIF4E, PTPN11, GAMT, ADH1A, SLC25A4, SLC18A2, SLC22A7, KDM1A, SLC14A2, CYP2A6, AKR1C3, RIPK2, GLI1, GAS6, PTMA, CD47, AURKB, GRIN2B, CYB5A, EZR, DSC2, RPS3A, SULT1A3, PTK2B, DUSP8,
FGFR1, H1-2, RELN, HBP1, SLC1A4, MIR21, CD58, PBX2, GABPA, STK17A, MLLT3, SMC3, GATA3, PRKAR2B, GLIPR1, ALDH3A2, TXN2, COL6A1, HSPA1L, DBF4, GLUD1, PNPLA2, HTRA2, KLK3, PIDD1,
DUSP16, SRI, CDCA8, GPD2, FGF9, ARHGDIA, COL6A3, ORC6, PKLR, IL6ST, MCM3, PLA1A, QSOX1, CCNC, LPO, CLCN3, PSMC3, MT-CO2, ACSL6, SLC22A6, PF4, IKBKG, PHLDA3, POLE2, PGAM1,
TUBB6, SPTAN1, UQCRFS1, GTF2H1, ABCB6, KIF3A, MAP3K4, GPC1, SERINC3, SHMT2, SLC39A10, ATF1, ATP5MC1, SCNN1A, NPM1, IL1R1, YWHAE, DAB2, DBP, SYT7, ADORA1, SLC7A5, NR3C2, GLDC, FSTL1,
ARL6IP5, APLN, KLK1, CCL7, INPP1, NFE2L3, ITGB3, CXCL9, PDGFA, ITGAV, VNN1, CDO1, DUT, ENDOG, MT1F, HYOU1, SPON1, PALLD, PDPK1, PLN, SUGT1, WNT4, CDC42EP3, FADD, EFHD2,
RPA3, MUC5AC, CDC45, NDRG2, RTKN, AREG, COX5A, DCXR, ISYNA1, ANP32A, CDH13, H3-4, FANCD2, TES, GBE1, GLA, F8, BGN, AKR1B10, ZEB1, MEF2C, AKAP12, HELLS, CYP26A1, NFYA,
ERCC5, ADORA3, MAP3K12, ASAP1, ARHGEF2, NOCT, H2BC5, PDLIM7, ENPP1, IRF9, GAS1, CYP3A7, KL, CES1, PLA2G7, SLC31A1, BRAF, RACGAP1, ACTA1, PROM1, ARHGAP45, PNMT, MIR146A, ACLY, THRSP,
TGFB3, MB, TMSB4X, ACOX2, PTPN6, SMC4, PNRC1, OXTR, CSRP3, CAMK4, CYB5B, LAMA5, PROS1, STAT5A, LCAT, ITGA2B, EIF3C, ABCA5, TAX1BP3, IFI6, MLLT11, TPP2, PRDX3, KITLG, SFPQ,
EHHADH, EPAS1, CD24, YWHAB, PPIF, GRM1, SORT1, KDM5A, SLCO4C1, YPEL3, FGB, SLC6A4, UGT1A10, SLC38A2, FBN1, MYCN, ACP5, LTA, YBX3, POLD4, CSTA, YY1, INA, MACF1, MYBL1,
ANKRD13C-DT, TAFA5, UROS, SETDB2, FKBP11, SLC5A1, PA2G4, ATG5, HES1, HTR1A, PLIN2, ATP6V1B2, HNRNPAB, COX6A1, LGALS3BP, COCH, TMEM158, FNDC3B, ELF3, IDH3A, PAK2, MYO6, VWF, NEDD9, HTR2A,
HMMR, TCF4, PLCL1, SNRNP25, HSPB8, GTSE1, PSMA1, NR2F1, TNS1, SLC16A6, MGP, AADAT, HOPX, HILPDA, WDHD1, COX17, GMFB, OAS1, ARG2, B2M, TRADD, EEF1G, FBLN1, PAICS, IL7,
TTLL7, NOD1, SOX13, CUL5, BCL6, DIO1, SSR1, ACBD3, DDX21, ACTR3, ACOT7, KCND2, SUCLG2, ERCC4, CLIC4, LMNA, COL5A2, SNAI2, KYNU, MCM6, NGFR, KLF3, APOM, LTBR, TNFSF4,
WWC1, MAGED1, MTA1, LIMA1, SRSF7, CLIP1, PPM1A, GATA1, ELOVL3, ETFDH, NCKAP1, TMTC4, SMPD3, GRM5, RPS6KA3, FABP2, FOXA2, MAL, HNF1A, MTR, IFNB1, HLA-F, ULBP2, ACSL1, C1S,
CD9, ELN, ABCD3, EFNB2, H4C3, PRKD3, SULF1, DMAC2L, PDCD5, FZD4, SNX10, ATP2A1, BCR, UBE2B, RHOQ, PTTG1, NDUFB6, SP4, EIF1AX, OGDH, ACADVL, SERPINF1, ALOX15, TALDO1, ATR,
ADD3, PLOD3, PPAT, HCK, ADAM8, FBXO30, SKP2, NABP1, DPYSL4, IDO1, STAT6, SLC6A6, TEK, BHMT, IL33R, KDM7A, LYPD6, ALG2, TMBIM1, KLHL7, ATOSA, KANK1, TK2, WAS, MUM1,
LARP6, TFB1M, OTUD1, ATAD2, HDAC4, SKAP2, CTTN, STK17B, ARF1, DLC1, HSDL2, MUCL1, MFGE8, DBH, ZFP36L1, SLC25A20, RFC3, NEDD4L, BMP6, EIF3A, ENG, EIF4G2, PSMC6, GZMA, HIVEP1,
SERPINA6, IFI44, TMT1A, FCGR2A, DDX17, UBE2J1, SAMD4A, ATL2, SEPTIN4, NR1H4, FGFR3, IDH1, ZNF473, TPM4, IFI27L1, SLPI, ITGA3, COL6A2, MXI1, PPP2CB, TNNC1, HTR2C, MMP12, CEBPG, SORD,
SOCS1, RBL1, FXN, MED13L, GRIK5, MYD88, CALU, SYNE1, CTF1, OGA, MAP3K7, GPT2, SOX18, UQCRC1, CARS1, MASP1, ENO3, PFKP, KCNMA1, HMGA1, RRAD, RCAN1, NFIB, BRCA2, CACNG5,
CCL4, SLC75A1, MIR150, BLOC1S2, PLCXD1, TNFRSF18, ENO2, ALPP, THNSL2, MAT2A, TYK2, DGAT1, GPD1, SLC44A1, LZTFL1, ATG12, GJA5, LTBP2, IRF2, BIK, CIDEB, VASP, CALM2, RGS1, BASP1,
NPY1R, HPN, GRK5, ANK3, CSNK2A2, PBX1, IL6R, IRAK2, CDA, ARHGDIB, SLC25A1, CDCA3, IL15, PYGL, ANPEP, IDH2, TRH, ATP2B1, TTK, OPTN, PDHA1, ERO1A, STAT5B, INHA, DDB2,
ANKRD37, PIK3R3, TOP2B, MBL2, GINS1, PLCD1, MAPK4, MRAP, ITM2B, CCAR1, GMDS, CTNND2, MMP16, BNIP2, EIF2B4, FRMD6, NTHL1, VASN, CISH, ETS2, CIRBP, ACAT1, HADHA, HLA-A, IFNAR1,
GDF11, EARS2, C4B, DCK, GRB14, NIBAN1, BMPR2, KCNQ1, VCL, DNAJC3, CXCL5, FLRT2, POLR3K, TBK1, TRIM28, GALNT10, COL15A1, ANKRD11, ZMYND8, CYP4F2, CLDN11, RAD51C, AMACR, PDLIM1, H2AC6,
PPM1D, CANX, MYL3, FAM114A1, CUBN, TTC7B, CLDN4, IRF7, PFKL, PRKACB, TRAF6, FOXQ1, PTPRD, EIF4A2, PAK1, FAH, CDK2AP2, MFN1, GFPT1, FILIP1L, NDUFS3, FNTB, LACTB2, MC1R, DAD1,
LY6D, S100A6, NRIP1, RAD51AP1, ALOX5AP, WT1, ASPM, GATA6, NPC2, EGLN1, LOXL2, SPON2, LY6E, AGER, ITGA6, DHRS3, TUBA1C, CD81, SEC31A, CDC27, PRDM2, ITIH2, PLPP2, PDLIM5, CHRNE,
TIMM17A, TAGLN3, MST1R, BRAP, MICB, MICA, MRPL20, MYEF2, BTBD2, TPD52L1, IHH, PEX11A, AHSG, ATP8B1, TPD52, SOX2, SULT1B1, APOA4, RETN, FTMT, FKBP4, GBP2, EXTL2, CACNA1H, RFC2,
CKAP4, PXMP2, CDC14B, TUBG1, TRA2A, NDUFA3, H2BC4, HEXA, FBXO9, RIT1, HIBCH, KLF13, GNAI3, TOR3A, TP63, SST, CFI, ALPI, CHKA, KIF15, PRMT1, IFIT2, SMC2, HSPB2, SLC28A1,
OSBPL10, ATP8B2, COX11, SEC13, LITAF, WTAP, ACTG1, SOX4, IFIT1, STYX, ATG3, SLC1A3, XRCC3, SOX17, H1-0, SERPINB8, RGS10, CYP2J2, RPL32, ATP6AP2, MAPK7, EPCAM, SDC4, BTG3, YWHAG,
NFATC1, TCF19, RBM3, UGT2B17, UGCG, GABRB2, NACC1, MIR210, INTS3, DAG1, F12, ACAN, TRAF5, HMGN3, CLTB, COX7B, HEBP2, YAP1, HLA-G, MTPN, TMEFF1, SEH1L, PSPC1, EXOSC5, ACKR5,
RBM17, THRA, GRIN2A, GGT1, NPR3, PFKFB3, TOB1, DLD, COQ8A, ASF1B, GRB2, TLR3, NOTCH1, RAN, APC, SHANK2, COX6C, SLC6A12, SLC47A1, NTSR1, PFN1, FLOT1, CENPU, UTRN, TIPIN,
ARHGEF3, IRF3, GABARAPL1, SRPX, RBMS1, DEPP1, NOLC1, IER2, ISG20, BCHE, IL27RA, DDX10, HLA-DRA, PHKA2, TNFRSF12A, EPHA2, CALB1, PAWR, CD63, TCP1, MYH10, PGF, GATA2, ADORA2B, KCTD12,
SOS1, SLC12A4, PTPN3, FOXP3, PSEN2, TRPV2, NDUFA7, CABLES1, GSPT1, MAP1LC3A, ESM1, TLR1, RRBP1, HJURP, PHIP, THADA, ZNF394, C21orf91, PAM, PSRC1, NRAS, PLAGL1, APCS, NUCB2, HTR3A,
SERPING1, CYP8B1, CD68, TPM3, GSTM5, HAL, PLA2G12A, SPTLC2, CCNH, GALE, WWTR1, ARRDC2, TYRP1, SLC26A2, SQOR, CRY1, FAM107B, PSPH, PHF1, CHN1, HSF2, STRIP2, CCDC88A, MIB1, RMND5A,
ACYP1, SP110, ATP7B, SERPINC1, PLPP3, PTCH1, CAMK2B, OSMR, MTTP, SAA1, AKR1A1, SLC25A37, C1QBP, COX6A2, RPL5, BSCL2, MAPK12, NOP56, ETV4, PKP2, NPPC, PTPRG, SACS, RRS1, ADAM17,
TMSB10, GNAI1, MPC2, DCX, NTN4, HNRNPD, UFM1, CSTF2, SH3YL1, FAM110B, SLC25A11, SOCS2, ABHD11, SMC6, KIFAP3, PHF14, MIR10A, GSTZ1, SCD5, HTATIP2, IL23A, PLK3, FGFR4, INHBB, ZMAT3,
HTRA1, SKIL, CDH17, LTA4H, CST6, CSF2RB, KCNK1, APRT, TRIB2, HEPH, BAAT, GULOP, CACNA1A, ALS2, UGP2, NPR1, ARHGEF7, SRSF3, PCOLCE, NKX3-1, RSRP1, PPP1CB, VIP, S100G, NCOA2,
DAPK1, HP, NFAT5, APOA2, ID4, TRIP13, MAP1A, FANCL, SLC29A2, METRN, SLC30A10, UBR4, HJV, ARPP21, POLD3, PHLDB2, PHTF2, MTFR1, ITGAL, BBOX1, RGCC, ADAM9, ADCY7, DFFB, ABHD2,
LRRFIP1, SET, PLPP1, TRPV6, NFATC3, PPP1CA, COL11A1, MGST2, KIF1B, RUNX1, ENTPD3, CTNNBIP1, KDM6B, PLEKHG1, RAPGEF4, LAMP3, COTL1, ITIH4, PLAAT3, CACYBP, FBLN2, CDKN2D, PRKCH, F2RL1, AMPD3,
MUC1, LTB, PLCB3, SPART, KIFC3, MIR22HG, EPRS1, MPZL2, NSFL1C, TLN1, EZH1, SLC39A11, ACIN1, PRODH2, QPRT, NKX2-5, OXR1, TIMM13, HNF1B, LAT, LRP1, RPL6, DDAH1, RTN4, SCP2,
PSMB6, RASA1, GARS1, TFAP2A, MAP2K5, TGFBR3, COL7A1, UQCRC2, GDF10, CAPRIN1, RUNX3, CSF1R, LIG1, MMP10, MCM10, PIM1, CYP2C18, SMYD3, SP100, EPX, CPLX1, GNAL, TOMM70, SUV39H1, ZCCHC7,
PRKAG2, RRAGC, DEPTOR, NAIP, COPE, SIVA1, RPN1, SLC48A1, PIP5K1B, CD2AP, PLD2, PPIB, DSP, GNA13, ABHD4, FADS3, GPRC5A, TSC1, NET1, PTPRK, PRKCG, PRELID3B, MIR30A, CYP26C1, ARFIP1,
RHNO1, SPATA2L, NR1D2, SLCO2B1, FABP7, MDH1, CYB5R3, SPC25, FGG, CYP7B1, FCER1G, GCHFR, CACNA2D1, HSD17B12, ACAA1, GK, TSHR, TPP1, PER3, CMBL, SLCO4A1, RPL23, NFIC, FHL2, ECT2,
IFIT3, UBR2, ATOX1, GALT, SLC39A7, AGTPBP1, TNFSF14, AGTRAP, BBS4, TIFA, STX1A, TSPO, HSPA4L, WNT5A, EZH2, ACSL4, OTC, MT1H, PABPC1, DUSP2, APLP2, GM2A, SNAPC5, SLC25A28, HGS,
ADCK2, TMEM64, RGS8, FGF5, PLK2, SCHIP1, TNNT1, ANAPC1, IGSF1, CXCR2, MR1, RNF19B, NEK2, ATP5ME, TRIM22, PXDN, BORA, RASSF1, C1QB, RFTN1, DSG2, GSTM4, IFNAR2, MSH3, NDUFV1,
SLC1A5, IL10RA, FBN2, PTTG3P, IVD, DLAT, KCNJ2, BCAR3, BCL10, CCNL1, SUCLG1, GYG2, UGT2B15, CYP4B1, OPRD1, CD80, HSD3B2, ITGAX, N4BP2L2, IFI35, H4C8, RGS17, HLTF, NDUFA13, PDGFRL,
ABHD1, FZD2, RRAS2, SDHD, PCDH7, MRE11, CCT5, CNN2, KCNJ8, PEMT, ADAMTS4, DNAJC9, ARL5B, SSBP1, LSP1, MOCOS, ITGA5, ZWINT, ACSL3, GOLGA8A, STS, DENND2C, SKA2, NCOA1, CYP4A22,
S100A2, B3GALNT2, FBXO8, ACVR1B, CCDC93, STX16, PHF10, ORM1, SLC23A2, CTNNA1, COL12A1, ATP1B3, CHORDC1, ILK, PGRMC1, VDAC2, CDC37, NMI, RBM24, OSM, ZFPM1, MALT1, BCL6B, KRT4, GRIK2,
ETF1, PAIP1, WDR26, TCF7, RETREG1, CRIM1, TNFSF13, EHBP1, SUCLA2, PTPRR, CLIP4, GPM6B, SEPHS1, ALDH6A1, CGB3, RBP4, ACOT1, LCP1, CEP55, DIO3, SORL1, ZBTB20, BLM, CHAT, HEXB,
MVD, MIR214, MCTS1, KLHL9, RRP7A, TICAM2, MIR27B, TET1, CHML, SIRT4, NOL6, TSG101, SRSF4, PKNOX2, SNRPF, RTCA, FAM171A1, SYT13, PTPN21, UBE3A, KNL1, REV3L, ABHD3, FGF12, SDHC,
BPTF, GALNT3, MEF2D, TENT5C, RBM12, GRB7, FOXL1, SPDL1, VHL, IVL, PTPN1, KIF11, SLC12A2, MSH6, DHCR7, CST3, PSMB2, ROCK2, TXNL1, GABRG2, SLC27A1, ZFP36L2, MX2, FOXA1, UMPS,
EIF2AK2, SKA1, P2RX2, SERPINA3, GLRX3, CYP2R1, CDCA7L, KLHL21, FXYD1, HMGN1, TDRD7, KCNB1, SCG5, ENAH, RBM14, TBX21, CNTN1, FRMD4B, CD70, SEC62, CDV3, ADPGK, CUEDC2, TAF5L, DNTTIP2,
CLTRN, IGFBPL1, CERS4, NIFK, SART3, ZMYM6, CSF3, LYZ, ITGB6, DYNLL1, OLFML3, HSD17B10, ITIH3, IFITM1, E2F2, ZBTB16, CHRM1, PLA2G1B, ACE2, PIMREG, SYT1, BAIAP2L1, MIR34A, PMM1, NUP88,
MPZ, BCAT2, ACVRL1, ABCF2, MCCC2, FUCA1, FGD4, LRBA, GPM6A, FAM13A, RGS5, KIFC1, PTGIS, AK2, MELK, ATP1A2, CCN5, RPS19, POLD1, MDK, TIPARP, PSMG4, PROSER3, SYTL1, MIR27A,
B3GNT9, USF1, SPATA18, TFAP4, B4GALNT1, WDR47, YTHDF2, SETMAR, IFI16, LCP2, VPS36, ELMOD3, FNDC3A, TP53TG1, SAP30L, RCBTB1, QARS, SCCPDH, CAPN10, IL15RA, PTPRH, HPS1, LAMB3, CPN1, SLC25A33,
CTSE, GALK1, CSNK1A1, ARL4C, VEGFB, CENPF, SPAG9, PRPS1, RASSF4, CHD2, CAP2, CAPG, TUFT1, TJP3, PRKAB2, CPNE8, TENT5A, CCN4, NCALD, NTRK1, NRN1, ACOT4, PODXL, RAI14, COX8A,
USP2, HSD3B1, TRPV1, SELENBP1, HSPA6, PDXK, MYO1B, SNAP25, PRKAR2A, SLC25A30, NCOA7, NMT2, DEK, STEAP1, SARS1, NDUFA5, KCNJ6, RALGDS, IRF8, FAM107A, FRMD4A, YPEL5, CTNND1, DYNC1H1, SLC25A13,
TUBA1A, HNRNPH2, MCOLN1, COX6B2, ING2, TEX261, LDB2, BCOR, TRIP6, KLHL23, G6PC3, NDUFB7, MIR20B, NEK1, SRPX2, TSPAN3, IKBIP, FKBP2, FAT1, DCLK1, BARD1, GNB1, SLC16A3, ADRA2A, FGFR2,
SLK, S100A13, BRD2, ARHGAP29, CAV3, TRAF3, GNAO1, CTNNAL1, HIBADH, GPLD1, DDR2, GPR137B, GNL3, PASK, SMOC2, RAB4A, FRY, SLC4A7, SFRP2, PRIM1, XPC, FBXO5, ALDH7A1, AKAP9, ANLN,
PLG, CEP20, MIR107, SYT5, XPNPEP2

Gene list: Cardiomyopathies
A group of diseases in which the dominant feature is the involvement of the CARDIAC MUSCLE itself. Cardiomyopathies are classified according to their predominant pathophysiological features (DILATED CARDIOMYOPATHY; HYPERTROPHIC CARDIOMYOPATHY; RESTRICTIVE CARDIOMYOPATHY) or their etiological/pathological factors (CARDIOMYOPATHY, ALCOHOLIC; ENDOCARDIAL FIBROELASTOSIS).. A disease of the heart muscle or myocardium proper. Cardiomyopathies may be classified as either primary or secondary, on the basis of etiology, or on the pathophysiology of the lesion: hypertrophic, dilated, or restrictive. (Experimental Factor Ontology, EFO_0000318)
Link: http://ctdbase.org/detail.go?type=disease&acc=MESH:D009202
